GO term: inositol phosphoceramide synthase complex
Species: Candida albicans SC5314
Database: Gene Ontology annotations
Description: A protein complex that possesses inositol phosphoceramide synthase activity and contains a catalytic subunit and a regulatory subunit (Aur1p and Kei1p, respectively, in Saccharomyces).
Identifier: GO:0070916
Synonyms: IPC synthase complex
Parent terms: is a transferase complex; part of Golgi apparatus
Aspect: cellular component
Evidence codes: IBA biological aspect of ancestor

Genes annotated directly (3):
- IPT1 (inositolphosphotransferase): part of, IBA
- AUR1 (inositol phosphorylceramide synthase): part of, IBA
- CAALFM_C110960WA (uncharacterized protein): part of, IBA
